Curated Gene Ontology annotations of one organism
Evidence codes: EXP inferred from experiment

ribonuclease T2 activity (molecular function, GO:0033897)
- MC1 (Ribonuclease MC): enables, EXP PMID:10964705

Organism: Momordica charantia
